Organism: Homo sapiens
Source: GenCC gene-disease validity submissions

Genes (1):
- ERBIN (erbb2 interacting protein): limited (autosomal dominant, ClinGen) PMID:28126831 PMID:39836844; supportive (autosomal dominant, Orphanet) PMID:28126831

Disease: autosomal dominant combined immunodeficiency due to ERBIN deficiency
Identifier: MONDO:0958120
